GO term: mitochondrial citrate transmembrane transport
Species: Mus musculus
Database: Gene Ontology annotations
Description: The directed movement of citrate, 2-hydroxy-1,2,3-propanetricarboxylate, into or out of a mitochondrial matrix.
Identifier: GO:0006843
Parent terms: is a citrate transport; is a mitochondrial tricarboxylic acid transmembrane transport
Aspect: biological process
Evidence codes: IBA biological aspect of ancestor; IEA electronic annotation; ISO sequence orthology; ISS sequence or structural similarity

Genes annotated directly (1):
- Slc25a1 (solute carrier family 25 (mitochondrial carrier, citrate transporter), member 1): involved in, ISS; IBA; ISO; IEA
